Organism: Rattus norvegicus
Source: Gene Ontology annotations
Aspect: biological process
Evidence codes: IBA biological aspect of ancestor; IDA direct assay; IEA electronic annotation; IMP mutant phenotype; ISO sequence orthology; ISS sequence or structural similarity; TAS traceable author statement

Genes annotated directly (19):
- Cyp1b1 (cytochrome P450, family 1, subfamily b, polypeptide 1): involved in, ISS; ISO
- Col5a1 (collagen type V alpha 1 chain): acts upstream of or within, ISO | involved in, IBA; ISO
- Col3a1 (collagen type III alpha 1 chain): acts upstream of or within, ISO | involved in, IBA; ISO
- Optc (opticin): involved in, IBA; ISO
- Col7a1 (collagen type VII alpha 1 chain): involved in, IMP PMID:38722855
- Adamts17 (ADAM metallopeptidase with thrombospondin type 1 motif, 17): involved in, IEA
- Tgfb2 (transforming growth factor, beta 2): involved in, ISS; ISO
- Col11a2 (collagen type XI alpha 2 chain): acts upstream of or within, ISO | involved in, IBA; IEA; ISO
- Adamts2 (ADAM metallopeptidase with thrombospondin type 1 motif, 2): acts upstream of or within, ISO | involved in, IEA
- P3h4 (prolyl 3-hydroxylase family member 4): involved in, ISS; IBA; IEA; ISO
- Loxl2 (lysyl oxidase-like 2): involved in, ISS; IBA; ISO
- Col2a1 (collagen type II alpha 1 chain): acts upstream of or within, ISO | involved in, IBA; ISO
- Adamts3 (ADAM metallopeptidase with thrombospondin type 1, motif 3): involved in, IEA
- Comp (cartilage oligomeric matrix protein): acts upstream of or within, ISO | involved in, ISO
- Col1a1 (collagen type I alpha 1 chain): involved in, IDA PMID:16751282; IBA; IEA; ISO
- Col1a2 (collagen type I alpha 2 chain): involved in, IDA PMID:16751282; IBA; ISO
- Lox (lysyl oxidase): acts upstream of or within, ISO | involved in, IMP PMID:16432278; IDA PMID:16804742; IBA
- Nf1 (neurofibromin 1): acts upstream of or within, ISO | involved in, ISS
- Col11a1 (collagen type XI alpha 1 chain): acts upstream of or within, ISO | involved in, TAS PMID:12962540; IBA

Genes annotated directly: acts upstream of or within, ISO (24):
Acan, Adamts14, Antxr2, Anxa2, Atp7a, Col14a1, Col6a1, Ero1a, Ext1, Fkbp10, Foxc1, Foxc2, Lmx1b, Mia3, Mkx, Mmp11, P3h1, Selenon, Sfrp2, Tgfbr1, Tnxb, Vipas39, Vps33b, Zfp469

Genes annotated directly: involved in, ISO (4):
Col5a2, Grem1, Scx, Serpinf2

Genes annotated directly: involved in, IEA; ISO (5):
- Adamts12 (ADAM metallopeptidase with thrombospondin type 1 motif, 12)
- Adamts19 (ADAM metallopeptidase with thrombospondin type 1 motif, 19)
- Pxdn (peroxidasin)
- Ddr2 (discoidin domain receptor tyrosine kinase 2)
- Adamts7 (ADAM metallopeptidase with thrombospondin type 1 motif, 7)

Genes annotated directly: acts upstream of or within, ISO | involved in, IBA (4):
Plod3, Serpinh1, Dpt, P4ha1

Genes annotated directly: involved in, IBA (8):
Col28a1, Col5a3, Crtap, Emid1, Loxl4, Plod1, Plod2, Scara3

Complexes and other annotated entities (1):
- Collagen type I trimer: involved in, IDA PMID:16751282

GO term: collagen fibril organization
Any process that determines the size and arrangement of collagen fibrils within an extracellular matrix.
Identifier: GO:0030199
Synonyms: collagen fibril organisation; fibrillar collagen organization
Parent terms: is a extracellular matrix organization
